GO term: negative regulation of synaptic vesicle recycling
Species: Macaca mulatta
Database: Gene Ontology annotations
Description: Any process that stops, prevents or reduces the frequency, rate or extent of synaptic vesicle recycling.
Identifier: GO:1903422
Synonyms: down regulation of synaptic vesicle recycling; down-regulation of synaptic vesicle recycling; downregulation of synaptic vesicle recycling
Parent terms: is a negative regulation of transport; is a regulation of synaptic vesicle recycling
Regulates: negatively regulates synaptic vesicle recycling
Aspect: biological process
Evidence codes: IEA electronic annotation

Genes annotated directly (1):
- STX1B (syntaxin 1B): involved in, IEA
